Organism: Xenopus tropicalis
Source: Alliance of Genome Resources disease annotations
Evidence codes: IEA electronic annotation

Associated genes (3):
- ank2 (ankyrin 2, neuronal): implicated via orthology, IEA based on Ank2 (Mmu)
- trpm7 (transient receptor potential cation channel subfamily M member 7): implicated via orthology, IEA based on trpm7 (Dre)
- XB5892783 (provisional ortholog of transient receptor potential cation channel subfamily M member 7): implicated via orthology, IEA based on trpm7 (Dre)

Further genes annotated to more specific terms (4):
hcn1, scn5a, agt, LOC100485637

Disease: sinoatrial node disease
A heart conduction disease that is characterized by dysfunction of the impulse-generating (pacemaker) tissue located in the right atrium of the heart which generates normal sinus rhythm.
Identifier: DOID:0050824
Synonyms: SA node; sinoatrial node disorder; sinuatrial node
Parent terms: is a heart conduction disease; is a muscle tissue disease
Child terms with annotated genes: sick sinus syndrome (5)
